# Gemcitabine

Organism: Homo sapiens
Source: Harmonizome dataset HMDB Metabolites of Enzymes
Set type: metabolite
Association: protein-metabolite associations by manual literature curation
Measurement: association by literature curation

A 2'-deoxycytidine having geminal fluoro substituents in the 2'-position. An inhibitor of ribonucleotide reductase, gemcitabine is used in the treatment of various carcinomas, particularly non-small cell lung cancer, pancreatic cancer, bladder cancer and breast cancer. (Chemical Entities of Biological Interest Ontology, CHEBI_175901)

Genes (7):
- TYMS (thymidylate synthetase)
- ABCB1 (ATP binding cassette subfamily B member 1)
- RRM1 (ribonucleotide reductase catalytic subunit M1)
- SLC29A1 (solute carrier family 29 member 1 (Augustine blood group))
- DCK (deoxycytidine kinase)
- CDA (cytidine deaminase)
- CMPK1 (cytidine/uridine monophosphate kinase 1)

Link: http://www.hmdb.ca/metabolites/HMDB14584
